Organism: Rattus norvegicus
Source: Gene Ontology annotations
Aspect: molecular function
Evidence codes: IBA biological aspect of ancestor; IEA electronic annotation; ISO sequence orthology; ISS sequence or structural similarity

Genes annotated directly (4):
- Aadac (arylacetamide deacetylase): enables, IBA; ISO
- Bphl: enables, IBA; IEA; ISO
- Nceh1: enables, IBA; ISO
- Rbbp9: enables, ISS; ISO

Genes annotated directly: enables, ISO (4):
Ache, Cela2a, Lipe, Pla2g6

Further genes annotated to more specific terms (222):
1810009J06Rikl, 4930519F16Rikl, Ace, Acr, Apeh, C1r, C1rl, C1s, C2, Cela1, Cela3b, Cfb, Cfd, Cfi, Clpp, Cma1, Corin, Cpvl, Csmd1, Csmd3, Ctrb1, Ctrc, Ctrl, Ctsa, Ctsc,
Ctsg, Ctsh, Ctss, Dag1, Dpp10, Dpp4, Dpp6, Dpp7, Dpp8, Dpp9, Elane, Endou, ENSRNOG00000066972, ENSRNOG00000069479, F10, F11, F12, F2, F3, F7, F9, Fam111a, Fam111al1, Fap, Furin,
Gzma, Gzmb, Gzmbl1, Gzmbl3, Gzmc, Gzmf, Gzmfl1, Gzmk, Gzmm, Gzmn, Habp2, Hgfac, Hp, Hpn, Htra1, Htra2, Htra3, Htra4, Immp1l, Immp2l, Klk1, Klk10, Klk11, Klk12, Klk13,
Klk14, Klk15, Klk1b3, Klk1c10, Klk1c12, Klk1c2, Klk1c3, Klk1c4, Klk1c6, Klk1c8, Klk1c9, Klk4, Klk5, Klk5l1, Klk6, Klk7, Klk8, Klk9, Klkb1, LOC102553861, LOC102554637, LOC134481969, LOC134481973, LOC134482223, LOC134482224,
LOC134482225, LOC134482226, LOC135146687, Lonp1, Lonp2, Masp1, Masp2, Mbtps1, Mcpt1, Mcpt10, Mcpt1l1, Mcpt1l3, Mcpt3, Mcpt4, Mcpt4l1, Mcpt8, Mcpt8l2, Mcpt8l3, Mcpt9, Mmp13, Mmp2, Mmp8, Mmp9, Ovch2, Pamr1,
Parl, Pcsk1, Pcsk2, Pcsk4, Pcsk5, Pcsk6, Pcsk7, Pcsk9, Plat, Plau, Plg, Prcp, Prep, Prepl, Proc, Proz, Prrg2, Prrg3, Prss1, Prss12, Prss16, Prss2, Prss21, Prss22, Prss23,
Prss27, Prss29, Prss2l1, Prss3, Prss30, Prss32, Prss33, Prss34, Prss36, Prss37, Prss38, Prss39, Prss3b, Prss3bl1, Prss40, Prss41, Prss42, Prss44, Prss45, Prss46, Prss48, Prss50, Prss51, Prss52, Prss53,
Prss54, Prss55, Prss56, Prss57, Prss58, Prss59, Prss8, Prtn3, Rbp3, Reln, Rhbdd1, Rhbdd2, Rhbdd3, Rhbdl1, Rhbdl2, Rhbdl3, Scpep1, Sec11a, Sec11c, St14, Tmprss11a, Tmprss11b, Tmprss11c, Tmprss11d, Tmprss11e,
Tmprss11f, Tmprss11g, Tmprss12, Tmprss13, Tmprss15, Tmprss2, Tmprss3, Tmprss4, Tmprss5, Tmprss6, Tmprss7, Tmprss9, Tmprss9l1, Tpp1, Tpp2, Tpsab1, Tpsb2, Tpsg1, Try10, Try5, Tysnd1, Vch

GO term: serine hydrolase activity
Catalysis of the hydrolysis of a substrate by a catalytic mechanism that involves a catalytic triad consisting of a serine nucleophile that is activated by a proton relay involving an acidic residue (e.g. aspartate or glutamate) and a basic residue (usually histidine).
Identifier: GO:0017171
Parent terms: is a hydrolase activity
Child terms with annotated genes: serine-type peptidase activity (223)
